progressive multifocal leukoencephalopathy
Mus musculus, Alliance of Genome Resources disease annotations

A viral infectious disease that involves reactivation of JC polyomavirus (Betapolyomavirus secuhominis) in immune-compromised individuals which causes the loss of white matter (which is made up of myelin, a substance the surrounds and protects nerve fibers) in multiple areas of the brain. The symptoms include hemiparesis, aphasia, dysarthria, hemianopia, cognitive impairment and coma.

Identifier: DOID:643
Synonyms: JC polyomavirus encephalitis; JC polyomavirus encephalopathies; JC polyomavirus encephalopathy; PML; progressive multifocal leukoencephalopathies
Parent terms: is a demyelinating disease; is a viral encephalitis; is a Polyomavirus Infections; is a Leukoencephalopathies; is a Slow Virus Diseases
Evidence codes: IEA electronic annotation

Associated genes (1):
- Nefl (neurofilament, light polypeptide): marker via orthology, IEA based on NEFL (Hsa)
